Gene set: C3orf63
Species: Homo sapiens
Database: Enrichr library BioPlex 2017
Set type: proteins that physically interact with the named protein or belong to its complex
Resource: http://bioplex.hms.harvard.edu/

Genes (10):
- KLHL40 (kelch like family member 40)
- CORO1A (coronin 1A)
- SKAP1 (src kinase associated phosphoprotein 1)
- IQCF1 (IQ motif containing F1)
- CDC16 (cell division cycle 16)
- ZNRD2 (zinc ribbon domain containing 2)
- IL17RA (interleukin 17 receptor A)
- FAM131B (family with sequence similarity 131 member B)
- BBS7 (Bardet-Biedl syndrome 7)
- HNRNPLL (heterogeneous nuclear ribonucleoprotein L like)
